regulation of barbed-end actin filament capping
Caenorhabditis elegans, Gene Ontology annotations

Any process that modulates the frequency, rate or extent of barbed-end actin filament capping.

Identifier: GO:2000812
Synonyms: regulation of barbed-end actin capping activity; regulation of barbed-end F-actin capping activity; regulation of plus-end actin filament capping activity; regulation of plus-end F-actin capping activity
Parent terms: is a regulation of actin filament polymerization; is a regulation of actin filament depolymerization
Regulates: regulates barbed-end actin filament capping
Aspect: biological process
Evidence codes: IBA biological aspect of ancestor

Genes annotated directly (1):
- mtpn-1 (ANK_REP_REGION domain-containing protein): involved in, IBA
